Hermansky-Pudlak syndrome 3
Rattus norvegicus, Alliance of Genome Resources disease annotations

A Hermasky-Pudlak syndrome that has material basis in homozygous or compound heterozygous mutation in the HPS3 gene on chromosome 3q24.

Identifier: DOID:0060541
Synonyms: HPS3; HPS3-RELATED DISORDERS
Parent terms: is a Hermansky-Pudlak syndrome
Evidence codes: IEA electronic annotation

Associated genes (1):
- Hps3 (HPS3, biogenesis of lysosomal organelles complex 2 subunit 1): implicated via orthology, IEA based on HPS3 (Hsa), Hps3 (Mmu)
